Organism: Mus musculus (genes given as human orthologs)
Source: Harmonizome dataset MPO Gene-Phenotype Associations
Set type: phenotype
Association: gene-phenotype associations from phenotyping studies of knockout mice
Measurement: association by various assays depending on phenotype

Genes (7):
- CD207 (CD207 molecule)
- CSF1 (colony stimulating factor 1)
- CSF1R (colony stimulating factor 1 receptor)
- IL34 (interleukin 34)
- ITGB6 (integrin subunit beta 6)
- RUNX3 (RUNX family transcription factor 3)
- TGFB1 (transforming growth factor beta 1)

Gene set: absent langerhans cell
absence of stellate dendritic cells of myeloid origin, that appear clear on light microscopy and has a dark-staining, indented nucleus and characteristic inclusions (Birbeck granules) in the cytoplasm; Langerhans cells are found principally in the stratum spinosum of the epidermis, but they also occur in other stratified epithelia and have been identified in the lung, lymph nodes, spleen, and thymus (Mammalian Phenotype Ontology, MP_0008118)
Link: http://www.informatics.jax.org/searches/Phat.cgi?id=MP:0008118
